Gene list: bark
Species: Homo sapiens
Database: Harmonizome dataset TISSUES Text-mining Tissue Protein Expression Evidence Scores
Description: The tough exterior covering of a woody root or stem; specifically: the tissues outside the cambium that include an inner layer especially of secondary phloem and an outer layer of periderm. (BRENDA Tissue and Enzyme Source Ontology, BTO_0001301)
Set type: tissue
Association: protein-tissue associations from automated text-mining of biomedical literature
Measurement: association by text-mining

Genes (11):
LIN9, PARVA, RGS2, PIK3CA, MYD88, TLR2, EDN1, GSTA3, GSTA4, GSTA2, GSTA1
